mitotic spindle assembly checkpoint MAD1-MAD2 complex
Rattus norvegicus, Gene Ontology annotations

A protein complex involved in the assembly of the mitotic checkpoint complex that in turn inhibits the anaphase promoting complex/cyclosome (APC/C). The MAD1 dimer recruits the open form of MAD2 (O-MAD2) turning it into the closed form (C-MAD2) upon binding. C-MAD2 inhibits CDC20, a member of the APC/C, upon release from the MAD1-MAD2 complex.

Identifier: GO:1990728
Synonyms: MAD1-MAD2 complex
Parent terms: is a protein-containing complex; part of cytoplasm
Aspect: cellular component
Evidence codes: IEA electronic annotation; ISO sequence orthology

Genes annotated directly (2):
- Mad2l1 (mitotic arrest deficient 2 like 1): part of, IEA; ISO
- Mad1l1 (mitotic arrest deficient 1 like 1): part of, IEA; ISO
